Organism: Homo sapiens
Source: Enrichr library PheWeb 2019
Set type: genes mapped to variants associated with a trait
Resource: http://pheweb.sph.umich.edu/

Genes (16):
PDE4D, TMEM177, CFAP221, TRAP1, ZNF385D, PPARG, MOGAT1, APP, CPPED1, DTWD2, PTPN4, KLF6, IRX3, MTRNR2L12, PRDM5, GSDMC

Set: Nervous system congenital anomalies
